Organism: Mus musculus
Source: Gene Ontology annotations
Aspect: biological process
Evidence codes: IDA direct assay; IMP mutant phenotype

Genes annotated directly (3):
- B2m (beta-2 microglobulin): acts upstream of or within, IMP PMID:16299293
- Tap2 (transporter 2, ATP-binding cassette, sub-family B (MDR/TAP)): acts upstream of or within, IMP PMID:16299293
- H2-M3 (histocompatibility 2, M region locus 3): acts upstream of or within, IDA PMID:16299293

GO term: antigen processing and presentation of exogenous protein antigen via MHC class Ib, TAP-dependent
The process in which an antigen-presenting cell expresses a peptide antigen of exogenous origin on its cell surface in association with an MHC class Ib protein complex following intracellular transport via a TAP (transporter associated with antigen processing) pathway. The peptide is typically a fragment of a larger exogenous protein which has been degraded within the cell and is dependent on TAP transport from the cytosol to ER for association with the MHC class Ib molecule. Class Ib here refers to non-classical class I molecules, such as those of the HLA-E gene family.
Identifier: GO:0002481
Synonyms: exogenous peptide antigen processing and presentation via MHC class Ib, TAP-dependent; TAP-dependent antigen processing and presentation of exogenous peptide antigen via MHC class Ib; TAP-dependent exogenous peptide antigen processing and presentation via MHC class Ib
Parent terms: is a antigen processing and presentation of exogenous peptide antigen via MHC class Ib
